# lipid storage disease

Organism: Homo sapiens
Source: Harmonizome dataset DISEASES Experimental Gene-Disease Association Evidence Scores
Set type: disease
Association: gene-disease associations by integrating evidence from experimental studies
Measurement: genetic association by data aggregation from genome-wide association and other genetic association studies

A lysosomal storage disease that involves the accumulation of harmful amounts of lipids (fats) in some of the body's cells and tissues. (Human Disease Ontology, DOID_9455)

Genes (8):
- SGPP1 (sphingosine-1-phosphate phosphatase 1)
- CERS4 (ceramide synthase 4)
- ATP10D (ATPase phospholipid transporting 10D (putative))
- SPTLC3 (serine palmitoyltransferase long chain base subunit 3)
- FADS3 (fatty acid desaturase 3)
- CLN8 (CLN8 transmembrane ER and ERGIC protein)
- ADRB1 (adrenoceptor beta 1)
- NTRK3 (neurotrophic receptor tyrosine kinase 3)
